Potassium Iodide
Homo sapiens, Harmonizome dataset CTD Gene-Chemical Interactions

A metal iodide salt with a K(+) counterion. It is a scavenger of hydroxyl radicals. (Chemical Entities of Biological Interest Ontology, CHEBI_8346)

Link: http://ctdbase.org/detail.go?type=chem&acc=D011193
Set type: chemical
Association: gene-chemical associations by manual literature curation
Measurement: association by literature curation

Genes (7):
- DDIT3 (DNA damage inducible transcript 3)
- ERN1 (endoplasmic reticulum to nucleus signaling 1)
- HSPA5 (heat shock protein family A (Hsp70) member 5)
- ODC1 (ornithine decarboxylase 1)
- PTGS2 (prostaglandin-endoperoxide synthase 2)
- SOD2 (superoxide dismutase 2)
- SRC (SRC proto-oncogene, non-receptor tyrosine kinase)
